otocyst (part 2 of 2)
Mus musculus, Alliance of Genome Resources curated wild-type expression

Identifier: EMAPA:16669
Parent terms: part of inner ear
Child terms with annotated genes: otocyst mesenchyme (22); otocyst epithelium (71); endolymphatic appendage (68)
Aspect: anatomical structure

Genes expressed here, continued:
- Mir183: (TS15, RNA in situ) PMID:19602392
- Mir34a: (TS15, RNA in situ) PMID:20558326
- Mir370: (TS17, RNA in situ) PMID:23399934; (TS15, RNA in situ) PMID:23399934
- Mis18a: (TS17, RNA in situ) PMID:12466854
- Mllt1: (TS17, RNA in situ) PMID:20059953
- Mmp17: (TS17, knock-in reporter) PMID:28926609
- Morc3: (TS17, RNA in situ) PMID:12466854
- Mrpl39: (TS17, RNA in situ) PMID:12466854
- Mrps6: (TS17, RNA in situ) PMID:12466854
- Msi1: (TS16, immunohistochemistry) PMID:15076722
- Msi2: (TS17, RNA in situ) PMID:12923295
- Msn: (TS17, RT-PCR) PMID:15031101
- Msx1: (TS15, RNA in situ) PMID:16452098; (TS19, RNA in situ) PMID:34047208; 2 more
- Msx2: (TS19, RNA in situ) PMID:9207129; (TS19, RNA in situ) PMID:24146773; 1 more
- Mterf4: (TS19, RNA in situ) PMID:22214595
- Mx2: (TS17, RNA in situ) PMID:12466854
- Mycl: (TS15, RNA in situ) PMID:10945970; (TS17, RNA in situ) PMID:20059953
- Myo10: (TS15, knock-in reporter) PMID:30679680
- Myo7a (myosin VIIA): (TS17, RNA in situ) PMID:9278160; (TS15, RNA in situ) PMID:9278160; 4 more
- Myog: (TS15, RNA in situ) PMID:15520282
- Nacc1: (TS17, RNA in situ) PMID:14720510
- Nav2: (TS15, RNA in situ) PMID:15158073
- Ncam1 (neural cell adhesion molecule 1): (TS15, immunohistochemistry) PMID:8176756
- Ndufv3: (TS17, RNA in situ) PMID:12466854
- Nedd8 (neural precursor cell expressed, developmentally down-regulated gene 8): (TS17, RNA in situ) PMID:20059953
- Nefm (neurofilament, medium polypeptide): (TS17, RNA in situ) PMID:33795231
- Neurod1: (TS15, immunohistochemistry) PMID:18703040; (TS15, RNA in situ) PMID:22513373; 8 more
- Neurog1: (TS15, RNA in situ) PMID:22513373; (TS15, RNA in situ) PMID:33795231; 2 more
- Nf1: (TS15, RNA in situ) PMID:19757398
- Nfia: (TS17, RNA in situ) PMID:24146773; (TS17, RNA in situ) PMID:20059953
- Ngf: (TS19, immunohistochemistry) PMID:8907554
- Nhlh2: (TS17, RNA in situ) PMID:33795231
- Nnat: (TS17, RNA in situ) PMID:7556909
- Notch1: (TS15, RNA in situ) PMID:1426644; (TS15, RNA in situ) PMID:8645602; 3 more
- Notch2: (TS15, knock-in reporter) PMID:10393120; (TS15, RNA in situ) PMID:32147304
- Notch3: (TS15, RNA in situ) PMID:32147304
- Nr2c1: (TS17, immunohistochemistry) PMID:26712358
- Nr2f1: (TS16, RNA in situ) PMID:7708064; (TS15, RNA in situ) PMID:15907456
- Nr2f2: (TS16, RNA in situ) PMID:7708064; (TS15, RNA in situ) PMID:15907456
- Nr2f6: (TS17, RNA in situ) PMID:20059953
- Nr4a3: (TS19, RNA in situ) PMID:34003106
- Nrep: (TS17, RNA in situ) PMID:15031102
- Nrip1: (TS17, RNA in situ) PMID:12466854; (TS17, RNA in situ) PMID:20059953
- Nrp1: (TS15, RNA in situ) PMID:33322598
- Nsd2: (TS17, RNA in situ) PMID:15031102
- Nsun2 (NOL1/NOP2/Sun domain family member 2): (TS17, RNA in situ) PMID:23816522
- Nsun3: (TS17, RNA in situ) PMID:23816522
- Nsun4: (TS15, RNA in situ) PMID:23816522; (TS17, RNA in situ) PMID:23816522
- Nsun5: (TS15, RNA in situ) PMID:23816522; (TS17, RNA in situ) PMID:23816522
- Nsun6: (TS17, RNA in situ) PMID:23816522
- Nsun7: (TS17, RNA in situ) PMID:23816522
- Ntf3: (TS17, RNA in situ) PMID:15817220; (TS17, knock-in reporter) PMID:8982156; 1 more
- Ntn1: (TS17, RNA in situ) PMID:33795231; (TS17, RNA in situ) PMID:11748138; 1 more
- Ntrk3: (TS17, immunohistochemistry) PMID:18438927
- Nupr1: (TS17, RNA in situ) PMID:20059953
- Oat: (TS19, RT-PCR) PMID:22383091
- Obox1: (TS17, RNA in situ) PMID:20059953
- Olfml3 (olfactomedin-like 3): (TS15, knock-in reporter) PMID:16172977
- Olig1: (TS15, RNA in situ) PMID:25778822; (TS17, RNA in situ) PMID:25778822; 1 more
- Olig2: (TS17, RNA in situ) PMID:10719888
- Or52e19b: (TS15, immunohistochemistry) PMID:26116001
- Orc2: (TS17, RNA in situ) PMID:20059953
- Otor: (TS17, RT-PCR) PMID:15031101
- Otx1: (TS17, RNA in situ) PMID:20059953; (TS17, RNA in situ) PMID:14695375; 5 more
- Otx2: (TS15, RNA in situ) PMID:9374391; (TS19, RNA in situ) PMID:15759271; 6 more
- Ovol2: (TS15, knock-in reporter) PMID:16423343; (TS15, RNA in situ) PMID:16423343
- P3h1: (TS17, RNA in situ) PMID:18798549; (TS15, RNA in situ) PMID:18798549
- P3h2: (TS15, RNA in situ) PMID:18798549; (TS17, RNA in situ) PMID:18798549
- Pacrg: (TS15, RNA in situ) PMID:23351225
- Panx1 (pannexin 1): (TS17, RNA in situ) PMID:26453396; (TS15, RNA in situ) PMID:26453396; 1 more
- Papss2: (TS17, RNA in situ) PMID:33795231
- Patz1: (TS15, RNA in situ) PMID:22886576
- Pax2: (TS17, immunohistochemistry) PMID:12167401; (TS17, immunohistochemistry) PMID:29370269; 36 more
- Pax7: (TS17, RNA in situ) PMID:20059953
- Pax8: (TS17, RNA in situ) PMID:33795231; (TS15, RNA in situ) PMID:16916509; 1 more
- Pax9: (TS17, RNA in situ) PMID:24146773; (TS17, RNA in situ) PMID:20059953
- Paxbp1: (TS17, RNA in situ) PMID:12466854
- Pbx1: (TS17, RNA in situ) PMID:31956913; (TS17, RNA in situ) PMID:20059953
- Pcdh19: (TS17, RNA in situ) PMID:16682261
- Pcgf1: (TS17, RNA in situ) PMID:11287196
- Pcgf3 (polycomb group ring finger 3): (TS17, RNA in situ) PMID:15031102
- Pcnt: (TS17, RNA in situ) PMID:12466854
- Pcsk5: (TS17, RNA in situ) PMID:16354705
- Pde4b: (TS17, RT-PCR) PMID:15031101
- Pde4d: (TS15, RNA in situ) PMID:24220334
- Pde9a: (TS17, RNA in situ) PMID:12466854
- Pdgfa: (TS17, RNA in situ) PMID:1451656; (TS15, knock-in reporter) PMID:25166724
- Pdgfc: (TS15, RNA in situ) PMID:11744381
- Pdlim1: (TS19, RNA in situ) PMID:24146773; (TS17, RNA in situ) PMID:20059953; 1 more
- Pdlim4: (TS17, RNA in situ) PMID:20059953; (TS17, RNA in situ) PMID:24146773
- Pdx1: (TS17, RNA in situ) PMID:20059953
- Pdxk: (TS17, RNA in situ) PMID:12466854
- Peg3: (TS17, RNA in situ) PMID:24146773; (TS17, RNA in situ) PMID:20059953
- Phf13: (TS17, RNA in situ) PMID:20059953
- Phf5a (PHD finger protein 5A): (TS19, RNA in situ) PMID:24146773; (TS17, RNA in situ) PMID:20059953; 1 more
- Phox2b: (TS17, RNA in situ) PMID:20059953
- Phtf1: (TS17, RNA in situ) PMID:20059953
- Pias1: (TS17, RNA in situ) PMID:20059953
- Pias2: (TS17, RNA in situ) PMID:20059953
- Pigp: (TS17, RNA in situ) PMID:12466854
- Pigs: (TS17, RNA in situ) PMID:15031102
- Pitx1: (TS17, RNA in situ) PMID:9186059
- Pknox1: (TS17, RNA in situ) PMID:12466854
- Pknox2: (TS17, RNA in situ) PMID:24146773; (TS17, RNA in situ) PMID:20059953; 1 more
- Plrg1: (TS17, RNA in situ) PMID:20059953
- Plxdc2 (plexin domain containing 2): (TS15, knock-in reporter) PMID:17280871
- Pofut2: (TS17, RNA in situ) PMID:12466854
- Polr2e: (TS19, RNA in situ) PMID:24146773; (TS17, RNA in situ) PMID:20059953; 1 more
- Polr3k: (TS17, RNA in situ) PMID:20059953
- Postn: (TS17, RT-PCR) PMID:15031101
- Pou3f1: (TS19, RNA in situ) PMID:24146773; (TS17, RNA in situ) PMID:24146773; 1 more
- Pou3f4: (TS19, RNA in situ) PMID:9667433; (TS19, immunohistochemistry) PMID:9667433; 1 more
- Ppargc1a: (TS17, RNA in situ) PMID:20059953
- Ppm1g: (TS15, knock-in reporter) PMID:23723158
- Ppp2r1a: (TS17, RNA in situ) PMID:20059953
- Prdm1: (TS17, knock-in reporter) PMID:22987638; (TS15, knock-in reporter) PMID:22987638
- Prelid2: (TS15, RNA in situ) PMID:19847657; (TS17, RNA in situ) PMID:19847657
- Prickle1: (TS17, RNA in situ) PMID:14516664
- Prkaa2: (TS17, RNA in situ) PMID:33795231
- Prkar1a: (TS17, RNA in situ) PMID:15031102; (TS17, RNA in situ) PMID:20059953
- Prkd1: (TS17, RNA in situ) PMID:16377259; (TS15, RNA in situ) PMID:16377259
- Prmt2: (TS17, RNA in situ) PMID:12466854
- Prox1 (prospero homeobox 1): (TS18, immunohistochemistry) PMID:16538679
- Prr15: (TS19, RNA in situ) PMID:12768423; (TS15, RNA in situ) PMID:12768423; 1 more
- Prrx1: (TS17, RNA in situ) PMID:20059953; (TS17, RNA in situ) PMID:24146773; 1 more
- Prrx2 (paired related homeobox 2): (TS17, RNA in situ) PMID:11520673
- Psmd9: (TS17, RNA in situ) PMID:20059953
- Psmg1: (TS17, RNA in situ) PMID:12466854
- Ptch1: (TS15, RNA in situ) PMID:29139542; (TS15, RNA in situ) PMID:33795231; 3 more
- Ptn: (TS17, RNA in situ) PMID:19833155
- Ptpn23: (TS15, knock-in reporter) PMID:19378249
- Pttg1ip: (TS17, RNA in situ) PMID:12466854
- Pwp2: (TS17, RNA in situ) PMID:12466854
- Pxdn: (TS17, RNA in situ) PMID:18848646; (TS17, RNA in situ) PMID:15031102
- Rab11fip4: (TS17, RNA in situ) PMID:17089410; (TS15, RNA in situ) PMID:17089410
- Rab18: (TS17, RNA in situ) PMID:20059953
- Rabl3: (TS17, RNA in situ) PMID:15031102
- Rai1: (TS15, knock-in reporter) PMID:15746153
- Ran: (TS15, RNA in situ) PMID:11900983; (TS16, RNA in situ) PMID:11900983
- Ranbp1: (TS17, RNA in situ) PMID:11804793
- Rapgef5: (TS15, RNA in situ) PMID:31163262; (TS17, RNA in situ) PMID:31163262
- Rbbp7: (TS17, RNA in situ) PMID:12376095
- Rbm11: (TS17, RNA in situ) PMID:12466854
- Rbm24: (TS17, RNA in situ) PMID:30133047; (TS17, RNA in situ) PMID:25217815; 2 more
- Rbm3: (TS17, RT-PCR) PMID:15031101
- Rbm47: (TS15, RNA in situ) PMID:24916387
- Rcan1: (TS17, RNA in situ) PMID:12466854
- Rdh10: (TS17, RNA in situ) PMID:17473173; (TS15, RNA in situ) PMID:18399539; 1 more
- Rfx6: (TS17, RNA in situ) PMID:20059953
- Rhbdl3: (TS15, RNA in situ) PMID:11900977; (TS16, RNA in situ) PMID:11900977
- Rhob: (TS15, RNA in situ) PMID:10906464
- Rian: (TS17, RNA in situ) PMID:21855964
- Ripk4 (receptor-interacting serine-threonine kinase 4): (TS17, RNA in situ) PMID:12466854
- Ripply3: (TS17, RNA in situ) PMID:12466854
- Rnf14: (TS17, RNA in situ) PMID:20059953
- Rnf149: (TS17, RNA in situ) PMID:15031102
- Rnf38: (TS17, RNA in situ) PMID:15031102
- Robo1 (roundabout guidance receptor 1): (TS15, RNA in situ) PMID:10433822
- Ror2: (TS17, RNA in situ) PMID:19785987; (TS15, RNA in situ) PMID:19785987
- Rpl10: (TS15, immunohistochemistry) PMID:10234813
- Rps10: (TS17, RNA in situ) PMID:20059953
- Rps4x: (TS17, RT-PCR) PMID:15031101
- Rps5: (TS17, RNA in situ) PMID:12466854
- Rrm1: (TS17, RNA in situ) PMID:15031102
- Rrp1: (TS17, RNA in situ) PMID:12466854
- Rrp1b: (TS17, RNA in situ) PMID:12466854
- Rsph1: (TS17, RNA in situ) PMID:12466854
- Rspo3: (TS17, RNA in situ) PMID:16963017; (TS19, knock-in reporter) PMID:16963017
- Rubie: (TS15, RNA in situ) PMID:31784461
- Runx1: (TS17, RNA in situ) PMID:12466854
- Ruvbl1: (TS17, RNA in situ) PMID:24146773; (TS17, RNA in situ) PMID:20059953; 1 more
- Ruvbl2: (TS19, RNA in situ) PMID:24146773; (TS17, RNA in situ) PMID:24146773; 1 more
- Rwdd2b: (TS17, RNA in situ) PMID:12466854
- Rxrb: (TS17, RNA in situ) PMID:20059953
- Sall1: (TS16, RNA in situ) PMID:11231076; (TS17, RNA in situ) PMID:11231076
- Sall2: (TS15, RNA in situ) PMID:18818376
- Sall3: (TS16, RNA in situ) PMID:11231076; (TS18, RNA in situ) PMID:8798152
- Sall4: (TS17, RNA in situ) PMID:20059953; (TS17, RNA in situ) PMID:24146773
- Samsn1: (TS17, RNA in situ) PMID:12466854
- Sap30: (TS17, RNA in situ) PMID:20059953
- Satb1: (TS17, RNA in situ) PMID:20059953
- Scaf4: (TS17, RNA in situ) PMID:12466854
- Scube3: (TS15, RNA in situ) PMID:17258941; (TS17, RNA in situ) PMID:17258941
- Scx: (TS17, RNA in situ) PMID:24146773; (TS17, RNA in situ) PMID:20059953
- Sdhd: (TS17, RNA in situ) PMID:15031102
- Sec14l2: (TS17, RNA in situ) PMID:20059953
- Selenop: (TS15, RNA in situ) PMID:22008794
- Sem1: (TS19, RNA in situ) PMID:22914741; (TS19, RT-PCR) PMID:22914741
- Septin11: (TS17, RNA in situ) PMID:15031102
- Septin5: (TS17, RNA in situ) PMID:11709542
- Septin9: (TS15, RNA in situ) PMID:12039034
- Serpine2: (TS15, RNA in situ) PMID:9102311
- Setd4: (TS17, RNA in situ) PMID:12466854
- Sgk1: (TS17, RNA in situ) PMID:11335130
- Sh3glb1: (TS17, RNA in situ) PMID:15031102
- Shh: (TS17, immunohistochemistry) PMID:12167401
- Sidt2: (TS17, RT-PCR) PMID:15031101
- Sik1: (TS17, RNA in situ) PMID:12466854
- Sim1: (TS17, RNA in situ) PMID:20059953
- Sirt1: (TS19, immunohistochemistry) PMID:21054562
- Sirt5: (TS17, RNA in situ) PMID:20059953
- Six1: (TS17, knock-in reporter) PMID:14695375; (TS17, knock-in reporter) PMID:12834866; 12 more
- Six2: (TS19, immunohistochemistry) PMID:9551859
- Six4: (TS17, RNA in situ) PMID:14695375
- Six6: (TS17, RNA in situ) PMID:20059953
- Slain1: (TS15, knock-in reporter) PMID:20563991
- Slc19a1: (TS17, RNA in situ) PMID:12466854
- Slc25a13: (TS19, RT-PCR) PMID:22914741; (TS19, RNA in situ) PMID:22914741
- Slc26a9: (TS15, RNA in situ) PMID:32541002; (TS17, RNA in situ) PMID:32541002; 1 more
- Slc2a4: (TS15, immunohistochemistry) PMID:10965149
- Slc35e1: (TS17, RNA in situ) PMID:15031102
- Slc5a3: (TS17, RNA in situ) PMID:12466854
- Slit2: (TS17, RNA in situ) PMID:10349621; (TS15, RNA in situ) PMID:10349621
- Slit3: (TS15, RNA in situ) PMID:10433822; (TS17, RNA in situ) PMID:10349621; 1 more
- Slitrk6: (TS15, RNA in situ) PMID:14643680; (TS17, RNA in situ) PMID:14643680
- Slx9: (TS17, RNA in situ) PMID:12466854
- Smad1: (TS15, RNA in situ) PMID:9566949
- Smad2: (TS17, RNA in situ) PMID:20059953; (TS15, RNA in situ) PMID:9566949
- Smarca4: (TS18, RNA in situ) PMID:15031102; (TS16, RNA in situ) PMID:22513373; 2 more
- Smarcb1: (TS17, RNA in situ) PMID:20059953
- Smarcc2: (TS16, RNA in situ) PMID:22513373
- Smarce1: (TS17, RNA in situ) PMID:20059953; (TS17, RNA in situ) PMID:24146773; 1 more
- Smim11: (TS17, RNA in situ) PMID:12466854
- Smoc2: (TS19, RNA in situ) PMID:34003106
- Smpx: (TS17, RNA in situ) PMID:33795231
- Smu1: (TS17, RNA in situ) PMID:15031102
- Snai1: (TS17, RNA in situ) PMID:20059953
- Snai2: (TS17, RNA in situ) PMID:20059953
- Snw1: (TS17, RNA in situ) PMID:20059953
- Snx3: (TS15, RNA in situ) PMID:20817026; (TS17, RNA in situ) PMID:20817026
- Sod1: (TS16, RNA in situ) PMID:17786570; (TS17, RNA in situ) PMID:17786570; 1 more
- Sod2: (TS15, RNA in situ) PMID:21710439
- Son: (TS17, RNA in situ) PMID:12466854
- Sostdc1: (TS17, knock-in reporter) PMID:23994639
- Sowaha: (TS17, RNA in situ) PMID:33795231
- Sox10: (TS19, knock-in reporter) PMID:18773071; (TS19, knock-in reporter) PMID:23684581; 14 more
- Sox11: (TS19, RNA in situ) PMID:9632656; (TS17, RNA in situ) PMID:9632656; 1 more
- Sox2: (TS17, immunohistochemistry) PMID:19427409; (TS17, immunohistochemistry) PMID:22705977; 14 more
- Sox2ot: (TS15, RNA in situ) PMID:29321583
- Sox5 (SRY (sex determining region Y)-box 5): (TS17, RNA in situ) PMID:9755172
- Sox6: (TS17, RNA in situ) PMID:7567444; (TS17, RNA in situ) PMID:9755172; 1 more
- Sox8: (TS17, knock-in reporter) PMID:19638316; (TS17, RNA in situ) PMID:20059953
- Sox9 (SRY (sex determining region Y)-box 9): (TS15, immunohistochemistry) PMID:35878429; (TS19, RNA in situ) PMID:24146773; 6 more
- Sp3: (TS17, RNA in situ) PMID:20059953
- Sp4: (TS17, RNA in situ) PMID:20059953; (TS16, RNA in situ) PMID:8660867
- Sp5: (TS17, RNA in situ) PMID:11231070; (TS17, RNA in situ) PMID:20059953; 2 more
- Sp6: (TS17, RNA in situ) PMID:20059953; (TS17, RNA in situ) PMID:24146773
- Sp8: (TS17, RNA in situ) PMID:20059953; (TS17, RNA in situ) PMID:24146773
- Spint1 (serine protease inhibitor, Kunitz type 1): (TS15, RNA in situ) PMID:17174946
- Sqstm1: (TS17, RNA in situ) PMID:20059953
- Srsf10: (TS17, RNA in situ) PMID:24146773; (TS17, RNA in situ) PMID:20059953
- Ssc5d: (TS15, RNA in situ) PMID:21217009
- Sstr1: (TS17, RNA in situ) PMID:33795231
- St14: (TS15, RNA in situ) PMID:17174946
- St7l: (TS17, RT-PCR) PMID:15031101
- Strap: (TS19, RNA in situ) PMID:24146773
- Sub1: (TS17, RNA in situ) PMID:20059953
- Sufu (SUFU negative regulator of hedgehog signaling): (TS18, RNA in situ) PMID:10920228
- Sulf2: (TS17, RNA in situ) PMID:15031102
- Sumo3: (TS17, RNA in situ) PMID:12466854
- Tbx1: (TS16, immunohistochemistry) PMID:34124068; (TS17, immunohistochemistry) PMID:23971992; 18 more
- Tbx10: (TS17, RNA in situ) PMID:12915323; (TS17, RNA in situ) PMID:20059953
- Tbx15: (TS19, RNA in situ) PMID:24146773
- Tbx2 (T-box 2): (TS17, immunohistochemistry) PMID:33795231; (TS19, RNA in situ) PMID:33795231; 8 more
- Tbx20: (TS17, RNA in situ) PMID:20059953
- Tbx3 (T-box 3): (TS15, RNA in situ) PMID:33795231; (TS15, RNA in situ) PMID:7920656; 8 more
- Tbx4: (TS17, RNA in situ) PMID:20059953
- Tcap: (TS17, RNA in situ) PMID:9817758
- Tcea2: (TS17, RNA in situ) PMID:20059953
- Tcf4: (TS17, RNA in situ) PMID:20059953
- Tcf7: (TS19, RNA in situ) PMID:24146773; (TS17, RNA in situ) PMID:20059953; 1 more
- Tcf7l1: (TS17, RNA in situ) PMID:20059953
- Tenm2: (TS17, RNA in situ) PMID:12915301
- Tenm3 (teneurin transmembrane protein 3): (TS17, RNA in situ) PMID:12915301; (TS15, RNA in situ) PMID:12915301
- Tes: (TS15, knock-in reporter) PMID:17937400; (TS18, knock-in reporter) PMID:17937400
- Tesc: (TS17, RNA in situ) PMID:19345287
- Tff1: (TS17, RNA in situ) PMID:12466854
- Tgfb2: (TS17, RT-PCR) PMID:15031101; (TS17, RNA in situ) PMID:1707784; 1 more
- Tle5 (TLE family member 5, transcriptional modulator): (TS17, RNA in situ) PMID:20059953; (TS17, RNA in situ) PMID:24146773; 1 more
- Tmed2: (TS15, RNA in situ) PMID:20178780
- Tmem50b: (TS17, RNA in situ) PMID:12466854
- Tmprss3: (TS17, RNA in situ) PMID:12466854
- Tmsb10: (TS15, RNA in situ) PMID:8925915
- Tnc: (TS17, RT-PCR) PMID:15031101
- Tnni1: (TS17, RNA in situ) PMID:33795231
- Tob1: (TS17, RNA in situ) PMID:20059953
- Tox3: (TS17, RNA in situ) PMID:20059953
- Traf6: (TS16, RNA in situ) PMID:11007897
- Trappc10: (TS17, RNA in situ) PMID:12466854
- Trim35: (TS17, RNA in situ) PMID:15031102
- Trp53inp2: (TS15, RNA in situ) PMID:17238154; (TS17, RNA in situ) PMID:17238154
- Trp63 (transformation related protein 63): (TS17, RNA in situ) PMID:24146773; (TS17, RNA in situ) PMID:20059953
- Trpm2: (TS17, RNA in situ) PMID:12466854
- Tsc22d1: (TS15, RNA in situ) PMID:10473130
- Tspan5: (TS16, RNA in situ) PMID:11472858
- Tspear: (TS17, RNA in situ) PMID:12466854
- Ttc3: (TS17, RNA in situ) PMID:12466854
- Tubb3: (TS15, immunohistochemistry) PMID:25778822; (TS15, immunohistochemistry) PMID:29370269
- U2af1: (TS17, RNA in situ) PMID:12466854
- Ube2g2: (TS17, RNA in situ) PMID:12466854
- Ubr7 (ubiquitin protein ligase E3 component n-recognin 7 (putative)): (TS17, RNA in situ) PMID:15031102
- Uchl1 (ubiquitin carboxy-terminal hydrolase L1): (TS17, immunohistochemistry) PMID:14562616
- Ufd1: (TS19, RNA in situ) PMID:9063746; (TS15, RNA in situ) PMID:9063746; 1 more
- Uhrf1: (TS17, RNA in situ) PMID:15031102; (TS17, RNA in situ) PMID:20059953
- Umodl1: (TS17, RNA in situ) PMID:12466854
- Urb1: (TS17, RNA in situ) PMID:12466854
- Usf2: (TS17, RT-PCR) PMID:15031101
- Usp16: (TS17, RNA in situ) PMID:12466854
- Usp25: (TS17, RNA in situ) PMID:12466854
- Utp6: (TS19, RNA in situ) PMID:24711647; (TS17, RNA in situ) PMID:24711647
- Vangl2: (TS15, RNA in situ) PMID:11431695; (TS16, RNA in situ) PMID:11431695
- Vdr: (TS17, RNA in situ) PMID:20059953
- Vps26b: (TS19, RNA in situ) PMID:16190980; (TS15, RNA in situ) PMID:16190980; 1 more
- Vps26c: (TS17, RNA in situ) PMID:12466854
- Vsnl1: (TS17, immunohistochemistry) PMID:22138150
- Wdr4 (WD repeat domain 4): (TS17, RNA in situ) PMID:12466854
- Wif1: (TS17, RNA in situ) PMID:19185060
- Wnt10a: (TS15, RNA in situ) PMID:16806848
- Wnt2b: (TS16, RNA in situ) PMID:9545553; (TS15, RNA in situ) PMID:16806848; 3 more
- Wnt3: (TS19, RNA in situ) PMID:34003106
- Wnt3a: (TS17, RNA in situ) PMID:16806848; (TS15, RNA in situ) PMID:8275860
- Wtip: (TS17, RNA in situ) PMID:19785987; (TS15, RNA in situ) PMID:19785987
- Yap1: (TS15, RNA in situ) PMID:24462371
- Ybey: (TS17, RNA in situ) PMID:12466854
- Ybx3: (TS19, RNA in situ) PMID:24146773; (TS17, RNA in situ) PMID:20059953; 1 more
- Ywhag: (TS17, RNA in situ) PMID:15031102
- Zbtb11: (TS17, RT-PCR) PMID:15031101
- Zbtb16: (TS16, RNA in situ) PMID:7623123; (TS15, RNA in situ) PMID:7623123; 2 more
- Zfp142: (TS17, RT-PCR) PMID:15031101
- Zfp219: (TS19, RNA in situ) PMID:24146773; (TS17, RNA in situ) PMID:24146773; 1 more
- Zfp326: (TS17, RNA in situ) PMID:20059953
- Zfp36l1: (TS17, RNA in situ) PMID:20059953
- Zfp385a: (TS17, RNA in situ) PMID:24146773; (TS17, RNA in situ) PMID:20059953
- Zfp398: (TS17, RNA in situ) PMID:20059953
- Zfp41: (TS17, RNA in situ) PMID:20059953
- Zfp423: (TS17, RNA in situ) PMID:20059953
- Zfp462 (zinc finger protein 462): (TS17, RNA in situ) PMID:17207666; (TS17, RNA in situ) PMID:15031102; 2 more
- Zfp704: (TS15, knock-in reporter) PMID:17693064; (TS15, RNA in situ) PMID:17693064; 2 more
- Zfp819: (TS17, RNA in situ) PMID:20059953
- Zmiz1: (TS15, RNA in situ) PMID:18053775; (TS17, RNA in situ) PMID:18053775
- Zmiz2: (TS17, RNA in situ) PMID:18053775
- Zranb1: (TS19, RT-PCR) PMID:22383091
- Zscan10: (TS15, RNA in situ) PMID:16971461; (TS16, RNA in situ) PMID:16971461

Further genes annotated to more specific terms (41):
Aqp2, Arid5b, Bcl2l1, Btd, Ctnnb1, Cyp26b1, Dlx2, Ets1, Etv1, Fcho2, Fut4, Gba1, Hexim1, Itga3, Itga6, Itgb4, Kitl, Lingo1, Mki67, Otog, Plagl2, Pthlh, Rarb, Rarg, Rbpj,
Rdh5, Ret, Rpl27a, Smndc1, Spred2, Stra6, Tcf15, Tgfbr2, Twist1, Usp8, Wnt6, Zic1, Zic2, Zic3, Zic4, Zic5
